# dermatan sulfate proteoglycan metabolic process

Organism: Homo sapiens
Source: Gene Ontology annotations
Aspect: biological process
Evidence codes: IBA biological aspect of ancestor; IDA direct assay

The chemical reactions and pathways involving dermatan sulfate proteoglycans, which consist of a core protein linked to a dermatan sulfate glycosaminoglycan. The dermatan sulfate chain is composed of the repeating disaccharide unit beta-(1,4)-D-hexuronic acid-beta-(1,3)-N-acetyl-D-galactosamine. The former can be a mixture of sulfated and nonsulfated D-glucuronic and L-iduronic acids, and the latter can be O-sulfated.

Genes annotated directly (3):
- CHST14 (carbohydrate sulfotransferase 14): involved in, IDA PMID:11470797; IBA
- DSE (dermatan sulfate epimerase): involved in, IBA
- DSEL (dermatan sulfate epimerase like): involved in, IBA

Further genes annotated to more specific terms (14):
- B3GALT6 (beta-1,3-galactosyltransferase 6)
- B3GAT3 (beta-1,3-glucuronyltransferase 3)
- B4GALT7 (beta-1,4-galactosyltransferase 7)
- CHST12 (carbohydrate sulfotransferase 12)
- CHST15 (carbohydrate sulfotransferase 15)
- CSGALNACT1 (chondroitin sulfate N-acetylgalactosaminyltransferase 1)
- CSGALNACT2 (chondroitin sulfate N-acetylgalactosaminyltransferase 2)
- HEXA (hexosaminidase subunit alpha)
- HEXB (hexosaminidase subunit beta)
- IDS (iduronate 2-sulfatase)
- IDUA (alpha-L-iduronidase)
- UST (uronyl 2-sulfotransferase)
- XYLT1 (xylosyltransferase 1)
- XYLT2 (xylosyltransferase 2)

Identifier: GO:0050655
Synonyms: chondroitin sulfate B proteoglycan metabolic process; chondroitin sulfate B proteoglycan metabolism; dermatan sulfate proteoglycan metabolism; dermatan sulphate proteoglycan metabolic process; dermatan sulphate proteoglycan metabolism
Parent terms: is a proteoglycan metabolic process
Child terms with annotated genes: dermatan sulfate proteoglycan catabolic process (4); dermatan sulfate proteoglycan biosynthetic process (13)
